# kaempferol

Organism: Homo sapiens
Source: DSigDB
Evidence: text mining of abstracts

Genes named with it (42):
- ABCA1 (ATP binding cassette subfamily A member 1): PMID 21535503, 22155320, 22155320, 24770605, 23232972, 22524841
- ACHE (acetylcholinesterase (Yt blood group)): PMID 21052942, 23023693, 23377133, 23912272, 20131841, 24479629
- ACKR5 (atypical chemokine receptor 5): PMID 20601180, 22157542, 22990457, 24876910, 23786717, 23895132
- AKR1B1 (aldo-keto reductase family 1 member B): PMID 20162559, 22543015, 21067181, 23674239, 23122151
- ATP8A2 (ATPase phospholipid transporting 8A2): PMID 23082912, 20942856, 24348912, 22441600, 21247706, 21914439
- AURKB (aurora kinase B): PMID 23082912, 23082912, 21398514, 22377900, 23936765, 21329749
- BBS9 (Bardet-Biedl syndrome 9): PMID 21355274, 24282947, 21137341, 23352257, 20591752, 21906528
- BCL2 (BCL2 apoptosis regulator): PMID 21868342, 22155320, 24770605, 21398514, 22819546, 21914439
- CASP3 (caspase 3): PMID 19585476, 21868342, 21535269, 24284390, 22512216, 21398514
- CASP9 (caspase 9): PMID 21868342, 22512216, 22512216, 24549175, 23410218, 24579782
- CDT1 (chromatin licensing and DNA replication factor 1): PMID 20459793, 21247706, 21247706, 24135452, 24362044, 20503933
- CXXC1 (CXXC finger protein 1): PMID 24502634, 24502634, 22005275, 20564228, 20797388, 22394605
- CYCS (cytochrome c, somatic): PMID 22015496, 20138027, 24549175, 25014533, 23410218, 22696302
- CYGB (cytoglobin): PMID 21115944, 21728151, 20402563, 20503933, 21500482
- CYP2C8 (cytochrome P450 family 2 subfamily C member 8): PMID 21738342, 20550209, 20550209, 23591749, 20883830, 21329749
- ESR1 (estrogen receptor 1): PMID 23852933, 21463675, 22546174, 20846786, 23262262, 22300613
- GPX1 (glutathione peroxidase 1): PMID 21804220, 21172346, 21954333, 23202905, 23186106, 24876910
- HMOX1 (heme oxygenase 1): PMID 23232972, 23232972, 22769443, 22769443, 19937094, 19937094
- IL4 (interleukin 4): PMID 20601180, 24056122, 24702030, 20632471, 20383790, 24012531
- IL6 (interleukin 6): PMID 21567414, 21907269, 22666293, 22524841, 23993527, 20484173
- INS (insulin): PMID 20851304, 24900249, 22155175, 22103446, 22234408, 22819546
- IRF6 (interferon regulatory factor 6): PMID 22113342, 23483610, 22524841, 24378645, 22835426, 24200240
- ISYNA1 (inositol-3-phosphate synthase 1): PMID 20088846, 23727892, 20558157, 24200240, 24579782, 24768712
- LCN1 (lipocalin 1): PMID 22908569, 22548121, 22224277, 24330447, 22654223
- LDHA (lactate dehydrogenase A): PMID 21286663, 24770605, 24892557, 23833369, 22862950, 21699742
- MMP9 (matrix metallopeptidase 9): PMID 23812412, 23812412, 23708932, 20632471, 23840918, 24876910
- MPO (myeloperoxidase): PMID 24514562, 24650139, 22380512, 20460144, 21901258, 21545317
- MTOR (mechanistic target of rapamycin kinase): PMID 24491731, 23377133, 25004074, 22634843, 25045696, 20469635
- NFKB1 (nuclear factor kappa B subunit 1): PMID 20431987, 20100622, 20459793, 20458747, 22284780
- OPTN (optineurin): PMID 21535503, 20132735, 24056122, 24549175, 24151629, 23737822
- POLD4 (DNA polymerase delta 4, accessory subunit): PMID 22155320, 24399193, 22524841, 22769443, 20530555, 24702030
- POMGNT2 (protein O-linked mannose N-acetylglucosaminyltransferase 2 (beta 1,4-)): PMID 20506539, 24121335, 23072384, 23609908, 22767031, 22116386
- PTGS1 (prostaglandin-endoperoxide synthase 1): PMID 20100622, 25038699, 24350832, 21261296, 21535545
- REXO1L1P (REXO1 like 1, pseudogene): PMID 23186106, 24876910, 23786717, 21723907, 22862950, 22465834
- RNASEH2A (ribonuclease H2 subunit A): PMID 24278338, 23232972, 21463675, 21463675, 23178662, 21398514
- RUNX2 (RUNX family transcription factor 2): PMID 22108137, 20564228, 22546174, 23262262, 23989061
- SLC7A1 (solute carrier family 7 member 1): PMID 24457025, 23852933, 20614819, 21172346, 22126611, 22441600
- SOD1 (superoxide dismutase 1): PMID 22982330, 22033140, 22441600, 22082063, 24190493
- TNF (tumor necrosis factor): PMID 23483610, 20132735, 20100622, 23727892, 22157542, 20221843
- TP53 (tumor protein p53): PMID 23559539, 22155320, 22284780, 22284780, 24012531, 24190493
- TYR (tyrosinase): PMID 20473770, 21391111, 23561204, 23122098, 21779564, 20189399
- XDH (xanthine dehydrogenase): PMID 24250417, 20521992, 20854873, 22264152, 21656419, 21978195
